Organism: Pseudomonas aeruginosa PAO1
Source: Gene Ontology annotations
Aspect: molecular function
Evidence codes: IEA electronic annotation

Genes annotated directly (3):
- azoR1 (FMN-dependent NADH-azoreductase AzoR): enables, IEA
- azoR2 (FMN-dependent NADH-azoreductase): enables, IEA
- azoR3 (FMN-dependent NADH-azoreductase): enables, IEA

Further genes annotated to more specific terms (1):
sth

GO term: oxidoreductase activity, acting on NAD(P)H as acceptor
Catalysis of an oxidation-reduction (redox) reaction in which NADH or NADPH acts as a hydrogen or electron donor and reduces NAD+ or NADP.
Identifier: GO:0016652
Parent terms: is a oxidoreductase activity, acting on NAD(P)H
Child terms with annotated genes: NAD(P)+ transhydrogenase (Si-specific) activity (1)
